Organism: Rattus norvegicus
Source: Gene Ontology annotations
Aspect: biological process
Evidence codes: ISO sequence orthology

Genes annotated directly (1):
- Alpk2 (alpha-kinase 2): involved in, ISO

GO term: negative regulation of Wnt signaling pathway involved in heart development
Any process that decreases the rate, frequency, or extent of the series of molecular signals initiated by binding of Wnt protein to a frizzled family receptor on the surface of the target cell, resulting a change in cell state that contributes to the progression of the heart over time.
Identifier: GO:0003308
Synonyms: negative regulation of Wnt receptor signaling pathway involved in heart development; negative regulation of Wnt receptor signalling pathway involved in heart development; negative regulation of Wnt-activated signaling pathway involved in heart development
Parent terms: is a negative regulation of Wnt signaling pathway; is a negative regulation of developmental process; is a negative regulation of multicellular organismal process
Regulates: negatively regulates Wnt signaling pathway involved in heart development
